# ATF4-CREB1 transcription factor complex

Organism: Danio rerio
Source: Gene Ontology annotations
Aspect: cellular component
Evidence codes: IBA biological aspect of ancestor

Transcription factor complex consisting of ATF4 and CREB1 subunits that is capable of binding to cAMP response element (CRE) (consensus: 5'-GTGACGT[AC][AG]-3') as part of the positive regulation of transcription. Regulatory targets include the GRP78 (HSPA5) promoter in humans, whose activation by this complex is part of the ER stress response pathway.

Genes annotated directly (3):
- atf4a (activating transcription factor 4a): part of, IBA
- creb1b (cAMP responsive element binding protein 1b): part of, IBA
- crema (cAMP responsive element modulator a): part of, IBA

Identifier: GO:1990589
Parent terms: is a RNA polymerase II transcription regulator complex
